Organism: Homo sapiens
Source: Harmonizome dataset NURSA Protein-Protein Interactions
Set type: interacting protein
Association: protein-protein associations by co-occurrence of proteins in complexes recovered using IP-MS
Measurement: protein complex by immuno-precipitation followed by mass spectrometry

Genes (8):
COLGALT1, AHNAK, PLOD2, PHF10, ATXN1L, CCDC18, PLOD3, SPATS2

Gene list: PLOD1
procollagen-lysine, 2-oxoglutarate 5-dioxygenase 1. Lysyl hydroxylase is a membrane-bound homodimeric protein localized to the cisternae of the endoplasmic reticulum. The enzyme (cofactors iron and ascorbate) catalyzes the hydroxylation of lysyl residues in collagen-like peptides. The resultant hydroxylysyl groups are attachment sites for carbohydrates in collagen and thus are critical for the stability of intermolecular crosslinks. Some patients with Ehlers-Danlos syndrome type VI have deficiencies in lysyl hydroxylase activity. [provided by RefSeq, Jul 2008] (NCBI Entrez Gene Database, 5351)
Link: http://www.ncbi.nlm.nih.gov/gene/5351
